Transcription factor: RFX5 (regulatory factor X5)
Species: Homo sapiens
Database: ChEA3 tissue library, upper GI
Content: genes co-expressed with the factor in samples of this tissue

Co-expressed genes (300):
RP11-727A23.1, ARHGEF25, OS9, FXYD6-FXYD2, RIOX1, RP11-756A22.7, ZRANB1, GALNT2, TMED7-TICAM2, ACTG1P3, HMCN2, GNPNAT1, NUTM2A, ESYT1, ZNF410, HCG4P7, ZBTB45P2, CDC42EP3, SLCO4A1, BX004987.1, NEURL4, NDUFV2P1, CTC-471F3.5, SH3BP1, AC068279.3,
PHB1P9, C1QTNF3-AMACR, LMOD1, ANKRD18EP, ACTG1P10, HMGN4, LRRC37A6P, CSAG3, KRT8P46, BMS1P2, PCED1B, AL589743.1, SELENON, SYNM, RP11-274B21.2, RP11-419C5.2, GAPDHS, E2F4, BEND3P3, MAPKBP1, AC093724.2, SKOR1, IDO1, MYL9, SLCO5A1,
OR2C3, DUXAP9, SUV39H1, PPP1R2P4, CSPG4P11, SAA1, MAZ, TBC1D3B, ZBTB45P1, RP11-453E17.3, AF011889.5, FCGR2B, IFNWP19, CPSF1P1, TRIM17, CCM2L, KIAA0040, IGKV2D-28, GTF2IP14, YTHDF3, AC243587.1, HMGN2P5, PARG, LRRC37A15P, CYP27B1,
NUMA1, HNRNPCP7, FAM91A1, ST6GALNAC6, BCR, KRT18P7, KCNJ13, CICP16, ZFAT, PARGP1, CYP4F23P, ILK, AC092835.2, NBEAP3, FMO2, FAM91A3P, RHOBTB2, DYNC1H1, TCAP, CYP19A1, RP11-50E11.2, CDRT15P1, CTD-2331H12.5, IFT70B, CAPN3,
ZBTB32, POLDIP2, SPDYE2B, API5, CACNA1S, GUCY2C, TP53TG3D, RP11-27I1.4, TUBA3D, KRT18P60, STRIP1, APBB1IP, ERLEC1P1, ASS1P1, GOLM2, LDHAL6B, DUXAP8, UHRF2P1, HNRNPA1P7, CLSTN2, GRPR, PPP1R2, HSD3BP5, UGT2B4, RNF2P1,
ULK4P2, RP11-495P10.10, PDXDC1, IGHE, FDPSP7, RSU1P3, ADPRHL1, SPTLC1P1, NLRP3P1, IL9RP3, HCG4B, AC010547.9, OPLAH, GPR78, CTD-2575K13.6, SIGLEC6, XXBAC-BPG181B23.6, PZP2P, RP11-723O4.3, MALL, BMS1P3, RP11-403F21.4, CPO, RP11-346M5.1, MGAM,
RBBP4P2, CDRT15, PDPK2P, RP11-553K23.2, RP11-73B2.6, CD101, HPD, MYH7, RP11-55J15.2, BAHD1, PRSS51, IGKJ4, RP11-496I2.5, VWFP1, ADAM21, CTB-75G16.1, RP11-100G15.12, IGHJ3, TTN, MTHFD1P1, TRAC, FAM25BP, NBPF7P, RP11-262H14.11, SIGLEC17P,
NUP210P3, ENPP7P4, DDIT4L, SAA2-SAA4, AC012501.3, ZNF705EP, SPDYE18, PINK1, FBXL19, UBE2L4, IGKJ1, DPYS, TAOK1, PCBP2, RP11-618P13.1, ORM1, CSAG1, RP11-1280N14.3, UBXN8, PRR13P1, RP11-274B21.13, GOLGA8M, IGKJ2, TSSK1B, RP11-404P21.9,
NRN1L, RNF166, CTC-250P20.2, AC027682.1, UBE2L2, CPEB2, SERTM2, CATSPERZ, LA16C-60H5.7, RP3-465N24.5, RP11-23J9.7, RP11-690I21.3, CTD-2547E10.6, RP11-123K3.4, RP11-403P17.5, TRIOBP, XXBAC-BPG32J3.20, RPL23AP1, GS1-259H13.13, LBP, OR5E1P, ZP3RP, IGKJ3, RPS9P1, IFITM4P,
PCBP2P1, AP002884.2, KCNJ4, BMS1P7, EIF4BP2, SAA4, MAL2, MED28P7, CYP4F25P, RP11-69H7.2, TPBGL, CALML3, FGL1, AL450992.6, KCNK4, KRT18P34, AP000304.12, GPR79P, CH17-478G19.2, NUTM2B, SPDYE2, RP11-885B4.2, ANKRD20A17P, HCG22, TPTE2P5,
RP11-392E22.5, RAB1B, OVOL1, TUBA3E, RP11-236F9.2, KRTAP5-2, RP11-106M3.2, MYLK2, IGKV3OR2-268, AC010642.2, TRGV5, RP11-508N22.9, DLG4, CHRM1, KRT8P47, AC096579.13, RP5-1173I20.1, RP11-141C7.5, IGKJ5, MYADML2, ACOT6, AGAP13P, RP11-369J21.13, SNX18P26, RP11-343C2.9,
LILRA3, PGBD4P3, TRGV2, GCSHP3, RP11-119D9.4, MAGEB17, HSD3BP4, UOX, MYBPC1, CLDN34, ABHD16A, PDZK1P1, OR5BK1P, HNRNPA1P62, RPL23AP51, CLCA3P, TRGV4, MRPS6P2, DES, RP11-84A14.6, RP11-403I13.9, REP15, AQP2, RP4-669L17.8, C5orf67
